Organism: Homo sapiens
Source: MSigDB 2026.2.Hs, GO molecular function

Members (42):
- ASPG (asparaginase)
- PLA2G4C (phospholipase A2 group IVC)
- PLA2G4D (phospholipase A2 group IVD)
- PNLIPRP1 (pancreatic lipase related protein 1)
- PNPLA8 (patatin like domain 8, phospholipase A2)
- PLA2G4B (phospholipase A2 group IVB)
- ABHD12 (abhydrolase domain containing 12, lysophospholipase)
- PLAAT2 (phospholipase A and acyltransferase 2)
- LGALS13 (galectin 13)
- PLA2G4A (phospholipase A2 group IVA)
- PLA1A (phospholipase A1 member A)
- LIPC (lipase C, hepatic type)
- PLAAT3 (phospholipase A and acyltransferase 3)
- LYPLA2 (lysophospholipase 2)
- LIPG (lipase G, endothelial type)
- PLAAT4 (phospholipase A and acyltransferase 4)
- PLA2G6 (phospholipase A2 group VI)
- PNPLA7 (patatin like domain 7, lysophospholipase)
- LYPLAL1 (lysophospholipase like 1)
- PNLIP (pancreatic lipase)
- ENPP2 (ectonucleotide pyrophosphatase/phosphodiesterase 2)
- DDHD1 (DDHD domain containing 1)
- ABHD3 (abhydrolase domain containing 3, phospholipase)
- ABHD16B (abhydrolase domain containing 16B)
- GDPD1 (glycerophosphodiester phosphodiesterase domain containing 1)
- PNLIPRP3 (pancreatic lipase related protein 3)
- GDPD3 (glycerophosphodiester phosphodiesterase domain containing 3)
- PLA2G4F (phospholipase A2 group IVF)
- MGLL (monoglyceride lipase)
- ABHD12B (abhydrolase domain containing 12B)
- PNPLA6 (patatin like domain 6, lysophospholipase)
- GDE1 (glycerophosphodiester phosphodiesterase 1)
- LYPLA1 (lysophospholipase 1)
- PLAAT1 (phospholipase A and acyltransferase 1)
- DDHD2 (DDHD domain containing 2)
- PLA2G4E (phospholipase A2 group IVE)
- LPL (lipoprotein lipase)
- PLB1 (phospholipase B1)
- PNLIPRP2 (pancreatic lipase related protein 2 (gene/pseudogene))
- PLA2G15 (phospholipase A2 group XV)
- PLAAT5 (phospholipase A and acyltransferase 5)
- ABHD4 (abhydrolase domain containing 4, N-acyl phospholipase B)

Gene set: GOMF_A1_TYPE_GLYCEROPHOSPHOLIPASE_ACTIVITY
A1-type glycerophospholipase activity
Exact source: GO:0140322
